Organism: Xenopus tropicalis
Source: Gene Ontology annotations
Aspect: biological process
Evidence codes: IBA biological aspect of ancestor

Genes annotated directly (1):
- ankrd13b (ankyrin repeat domain 13B): involved in, IBA

Further genes annotated to more specific terms (11):
ankrd13a, bicd1, flot1, fmr1, iqsec1, iqsec2, iqsec3, lrpap1, pick1, smap1, unc119

GO term: regulation of receptor-mediated endocytosis
Any process that modulates the frequency, rate or extent of receptor mediated endocytosis, the uptake of external materials by cells, utilizing receptors to ensure specificity of transport.
Identifier: GO:0048259
Synonyms: regulation of receptor mediated endocytosis
Parent terms: is a regulation of endocytosis; is a regulation of vesicle-mediated transport
Regulates: regulates receptor-mediated endocytosis
Child terms with annotated genes: regulation of receptor internalization (9); positive regulation of receptor-mediated endocytosis (3); negative regulation of receptor-mediated endocytosis (4); regulation of clathrin-dependent endocytosis (2)
